Relations of Homo sapiens WIF1 in MSigDB transcription factor motif sets, through Pathway Commons

WIF1 has its expression controlled by NR3C1; VSX1.